Transcription factor: PPARD (peroxisome proliferator activated receptor delta)
Species: Homo sapiens
Database: ChEA3 tissue library, other lower GI
Content: genes co-expressed with the factor in samples of this tissue

Co-expressed genes (300):
MBD6, FBRS, ZFAND3, ATN1, CLPTM1, NCOR2, CIC, ARF1, PFN1, STRN4, ULK1, SDF4, SETD1A, PLXNB2, MEF2D, MBOAT7, AGPAT1, PCNX3, KHSRP, USP20, PBXIP1, DAB2IP, TRAF7, RAVER1, TRIM8,
CSNK1G2, POM121, PXN, TLE5, TBC1D9B, KDM6B, SZRD1, MAP7D1, WIZ, RAB7A, PRRC2A, BCL9L, U2AF2, PIP5K1C, PLEC, DVL3, TMEM94, MED15, CDK9, NUCB1, TP53I11, TFE3, SEPTIN9, PPP1R12C, ATXN2L,
TEAD3, AGRN, DOCK6, ZER1, ZNF687, TOM1L2, FHIP2B, CTSD, MLLT1, MGRN1, PRR12, SLC9A1, MLXIP, SBF1, BAG6, LAMP1, ZMIZ1, ARF3, FBRSL1, PKD1, CALM3, SUPT6H, SYVN1, SF3A1, SNX33,
SCAP, TMEM214, ARHGEF18, LRP10, MTA1, GATAD2A, ABHD17A, GRINA, HCFC1, RAPGEF1, CYB5R3, ABCA2, EEIG1, ATF6B, HPS1, POFUT2, CEP170B, DOT1L, RNF44, LEMD2, PLXNA1, TRIP10, MYO1C, ELF4, SETD1B,
CNOT12, RAB5B, DGCR2, SF1, BCAR1, SQSTM1, STK40, SIDT2, LTBP3, ATF4, DAZAP1, MEGF8, COL6A1, CIZ1, UBA1, SLC39A13, ATP6AP1, TNPO2, TTYH3, INPPL1, DCTN1, EVI5L, POLR2A, TSC22D4, RAB11FIP3,
NECTIN2, ABL1, MINK1, DENND4B, PHF1, CHPF, SEC16A, CLCN7, ERF, PNPLA2, ADGRA2, WASF2, SNRNP70, MAN2B1, MOGS, SHISA5, ZDHHC8, CAPZB, DAG1, ALKBH5, NCLN, AKT1, GSK3A, ATOSB, LASP1,
MGAT1, FASN, SLC12A7, ZBTB4, RUSF1, INPP5E, ATG2A, PTBP1, SH3GL1, SLC35B2, TM9SF4, MTSS2, FLII, SREBF1, INTS1, CAMTA2, TMEM259, TNRC18, LGALS3BP, CDIPT, CTTN, ACTN1, MAPKAPK2, MAST2, AP2M1,
SEC61A1, CTDSP1, TAOK2, PHRF1, MT-CO1, DAP, GNAI2, EIF4H, MIDN, CLSTN1, PPP6R1, NFE2L1, SRF, GAA, PPIL2, GMEB2, DHX38, MUS81, ZC3H7B, EIF4G1, ANKRD52, CRTC2, LLGL1, TSNARE1, GNB1,
ZBTB22, NACC1, DVL1, REXO1, COL6A2, RP11-958N24.1, RAI1, COLGALT1, POM121C, MAU2, KIAA2013, CAPN15, PIGS, CTIF, SCRIB, P4HB, SRCAP, DNAJB2, MEPCE, MYO9B, PTTG1IP, SUPT5H, ARHGDIA, ANAPC2, NDST1,
PSKH1, GANAB, PITPNA, MTCH1, MAPK3, KMT2B, ZYX, TPCN1, SGSH, GJD3, SLC38A10, PPP4C, OTUD5, TRAPPC14, SHC1, SKI, GRN, ALDOA, ZNF335, RUSC2, CTBP1, CHTF8, WDR1, PACS1, PRKACA,
SDC3, LDB1, LRCH4, SH2B2, PLPPR2, PRPF19, HELZ2, CPSF1, ARHGEF17, TCF3, CLIP2, KLC2, PPP2R5D, CAVIN1, PSAP, AP3D1, IRF2BP1, SLC12A4, OGFR, CALCOCO1, MAFG, ATP6V0C, SREBF2, NADK, REEP4,
IDUA, SELENON, NOL6, GBF1, ARHGEF1, CCDC92, ARAP1, DGKZ, RNF187, GNA12, CACNA1H, RER1, LIMS2, RP11-45M22.4, GDI1, MAP4, TMEM184B, AGPAT3, ZNF777, SP2, PKD1P1, METRNL, PDLIM1, VPS26B, COPG1
